Mouse 21 Ndnf HPF
Mus musculus, Enrichr library Allen Brain Atlas 10x scRNA 2021

Set type: marker genes of a cell type
Resource: https://portal.brain-map.org/

Up-regulated or higher (277):
Zhx3, Gatad1, Pja1, Rab39a, Rhot1, Enho, Mrto4, Ypel5, Pfdn4, Grk3, Tln1, Echdc1, Golga4, Trmt112, Wdr6, Mrpl12, Guf1, Tceal5, Mamld1, Naa15, Lage3, Slc7a1, G0s2, Csdc2, Dcaf17,
Ssr4, Sgpp1, Atp5f1c, Psmd11, Nploc4, Ror2, 2810001G20Rik, Kpnb1, Tcte2, Ubxn1, Phf1, Rtraf, Ndufv2, Dnlz, Dop1a, Ppp1r11, Cep120, Chac2, Mycbp, Retreg1, Chd2, Ltap1, Usp8, Rpl36al, Irak1,
Rab21, Dusp26, Lyrm9, Ube2z, Lbh, Rps13, Uspl1, Erp29, Fundc1, Trappc2b, Hipk2, Mbd3, Tmx3, Isca1, Eef1b2, Kdm2a, Tnks, Cfap36, Mrpl57, Tmem160, Lnpk, Mettl23, Nt5m, Rpl7a-ps5, Zfp318,
Gm42984, Trir, Mtss1, Macroh2a1, Pbdc1, Tbc1d9, Gm14305, Psma1, Odf2, Idh3g, Steep1, Ccnq, Mrpl33, Socs5, Ankra2, Hdac5, Arl5a, Cep170, Gab2, Rpl7a, Shroom2, Dcun1d1, Ctnnbip1, Sfxn1, Hapstr1,
Txnl1, Gm48228, Gng4, Golga7, Inafm1, Nudc, Ube2q2, Arih2, Timcc, Dazap2, Minar2, Ndufb2, Zmym2, Pdcd2l, Ptprf, Srgap1, Zfp622, Txnl4a, Tmem87b, Samd4, Pcyox1, Tmx1, Rabac1, Dpysl3, Ndufaf8,
Naxd, Serpine2, Dcx, Ndufb11, Ergic3, Daam1, Cops8, Snx32, Pdcd11, Dyrk1a, Capza1, Adcyap1r1, Tbl1x, Gstz1, Zzef1, Frmpd3, Ndufaf4, Tmem126a, 1700030K09Rik, Shoc2, Mpv17, Myef2, G3bp1, Vstm2l, Mta3,
Eps15l1, Epb41l4b, Ube2d1, Prmt2, Snhg12, Nop53, Sgce, Rad23a, Ankrd24, Eif2s3x, Pgrmc2, Paip2b, Rab2b, Jkamp, Smarca1, Spcs2, Dock7, Ranbp10, Slitrk4, Plppr3, Tcp11l1, Tmem169, Slc3a2, Rnf10, Metap1d,
Dhx30, Tbc1d30, Kdm1a, C1qtnf4, Bola2, Vstm2b, Atraid, Prxl2b, Itsn1, Gm6563, Mirg, Xiap, Ostm1, Rpgr, Nelfb, Fundc2, Timm22, Mrpl52, Smim12, Aurkaip1, Wdr41, Lamtor4, Acbd5, Slc38a9, Shtn1,
Lsm12, Rbm8a, Slf2, Tpp1, Ccnh, Gm20696, Uqcrfs1, Micos13, Cygb, Gm26763, Ranbp1, Mrpl45, Rnf145, Poglut1, Tmed4, Crebrf, Rnf181, Ap4s1, Smarcb1, Crppa, Pole4, Mrps15, Gtf2a2, Lgi2, 2510009E07Rik,
Ccdc97, Mrps10, Kantr, Cers5, Uba6, Sdhaf3, Bcas2, Tia1, Ndufa3, GM26573, Tbc1d12, Mosmo, Katnal1, Sos1, Rpl15, Gemin7, Rps15a, Sgsm2, Snhg20, Mtss2, Zfp292, Rbm4b, Borcs7, Vegfb, Uri1,
Man2a2, Drg1, Znhit1, Ubxn2a, Hcn2, Fer, Silc1, Eif4ebp2, Cnih1, Dpysl5, Eif3e, Rab18, Rad17, Tceal8, Tmem33, Slc6a15, Lrch1, Zfp608, Snrpf, Rexo2, Wdr37, Gpsm1, Tk2, Eif3k, Gfpt1,
Suds3, Bcap31

Down-regulated or lower (22):
Scn1b Plcb1 Rgs7 Rasgrf1 Nfib Ptk2b Marchf1 Nxph1 Itpr1 Fam135b Sv2b Csmd2 Cacna2d1 Mrtfb Syt7 Ano3 Gap43 Prkcb Mpped1 Grm7 Fam81a Phf24
